meiotic strand invasion
Aspergillus nidulans FGSC A4, Gene Ontology annotations

The cell cycle process in which the nucleoprotein complex (composed of the broken single-strand DNA and the recombinase) searches and identifies a region of homology in intact duplex DNA. The broken single-strand DNA displaces the like strand and forms Watson-Crick base pairs with its complement, forming a duplex in which each strand is from one of the two recombining DNA molecules. This occurs during meiosis.

Identifier: GO:0000708
Parent terms: is a DNA strand invasion; is a meiosis I cell cycle process
Child terms with annotated genes: meiotic strand invasion involved in reciprocal meiotic recombination (1)
Aspect: biological process
Evidence codes: IEA electronic annotation

Genes annotated directly (1):
- ANIA_01237 (recombinase RAD51): involved in, IEA

Further genes annotated to more specific terms (1):
ANIA_03446
